Organism: Macaca mulatta
Source: Gene Ontology annotations
Aspect: biological process
Evidence codes: IEA electronic annotation

Genes annotated directly (1):
- EVC (EvC ciliary complex subunit 1): involved in, IEA

Further genes annotated to more specific terms (6):
- ATF2 (activating transcription factor 2)
- CER1 (cerberus 1, DAN family BMP antagonist)
- NPPC (natriuretic peptide C)
- NPR2 (natriuretic peptide receptor 2)
- RARG (retinoic acid receptor gamma)
- SOX9 (SRY-box transcription factor 9)

GO term: endochondral bone growth
The increase in size or mass of an endochondral bone that contributes to the shaping of the bone.
Identifier: GO:0003416
Parent terms: is a bone growth
Child terms with annotated genes: growth plate cartilage development (6)
